# Charcot-Marie-Tooth disease type 2EE

Organism: Danio rerio
Source: Alliance of Genome Resources disease annotations
Evidence codes: IEA electronic annotation

A Charcot-Marie-Tooth disease type 2 characterized by slowly progressive axonal neuropathy primarily affecting the lower limbs with onset in the first or second decades of life that has material basis in homozygous or compound heterozygous mutation in the MPV17 gene on chromosome 2p23.3.

Associated genes (1):
- mpv17 (mitochondrial inner membrane protein MPV17): implicated via orthology, IEA based on MPV17 (Hsa), Mpv17 (Dme)

Identifier: DOID:0111559
Synonyms: Charcot-Marie-Tooth disease, axonal, type 2EE; Charcot-Marie-Tooth neuropathy, type 2EE; CMT2EE
Parent terms: is a Charcot-Marie-Tooth disease type 2; is a autosomal recessive disease
